Organism: Rattus norvegicus
Source: miEAA, GO Annotations indirect mature

microRNAs (4):
- rno-miR-203a-3p
- rno-miR-21-5p
- rno-miR-351-3p
- rno-miR-146a-5p

microRNA set: regulation of I-kappaB kinase/NF-kappaB signaling (GO:0043122)
